# regulation of polarized epithelial cell differentiation

Organism: Gallus gallus
Source: Gene Ontology annotations
Aspect: biological process
Evidence codes: IEA electronic annotation

Any process that modulates the frequency, rate or extent of polarized epithelial cell differentiation.

Genes annotated directly (1):
- AJAP1 (adherens junctions associated protein 1): involved in, IEA

Identifier: GO:0030860
Parent terms: is a regulation of epithelial cell differentiation; is a regulation of animal organ morphogenesis
Regulates: regulates polarized epithelial cell differentiation
